# neuronal intranuclear inclusion disease

Organism: Danio rerio
Source: Alliance of Genome Resources disease annotations
Evidence codes: IEA electronic annotation

A neurodegenerative disease that is characterized by a wide range of clinical manifestations, including pyramidal and extrapyramidal symptoms, cerebellar ataxia, cognitive decline and dementia, peripheral neuropathy, and autonomic dysfunction, and that has material basis in heterozygous repeat expansion (CGG) in the 5-prime untranslated region of the NOTCH2NLC gene on chromosome 1q21.

Associated genes (1):
- optn (optineurin): marker via orthology, IEA based on OPTN (Hsa)

Identifier: DOID:0081294
Synonyms: NIID
Parent terms: is a autosomal dominant disease; is a neurodegenerative disease
